Set: Simple lobule, granular layer
Species: Mus musculus (genes given as human orthologs)
Database: Harmonizome dataset Allen Brain Atlas Adult Mouse Brain Tissue Gene Expression Profiles
Set type: tissue
Association: gene-tissue associations by differential expression of gene across tissues
Measurement: gene expression by in situ hybridization

High expression (1452):
ZNF583 HECTD4 ZNF846 MPEG1 DCTN1 ELAVL3 LRRTM3 CXXC5 SPSB1 MYBPC3 SMG1 GIT2 FGF7 SYBU POLR3GL VAMP7 PTPN2 SLC24A4 SPHK2 COMMD7 DVL2 UPK1A TTPA TMEM132A SRI
OPN3 PCDHGA8 DOT1L ECHDC1 SYT12 ANKRD53 MEGF10 SHPK CKAP4 AIG1 ACKR1 SUZ12 MTG2 TMEM41A PARP6 PPP2R5B PPP1R18 PHACTR3 ROBO3 HNRNPM BHLHA9 AHR PALM ITFG2 EXPH5
GALNT13 CNOT3 ELOVL4 NAA30 RBM39 LEMD2 SLC66A2 COL18A1 SLC7A8 PSCA PPP6R1 PTPN21 FRS2 RAB21 RASA3 GLDN HEATR5B THOC7 SYNE1 VPS36 TNC LHPP NDUFB7 ATP2B3 MAPK8IP1
HEPACAM ARFGAP1 SLC46A1 TRIM3 MYADML2 RECQL HK2 CHD8 FCGR1A UNK SIX2 PTPN22 FABP2 GDPD1 KCNC1 IRF5 CCL13 TBC1D22B ASPH CDH18 GAREM2 TMEM89 IER3IP1 ANXA6 UPK2
UBTF DDX46 ZNF322 STAP2 ZNF219 PPM1B ASRGL1 MMP25 SMARCD2 PDE5A DPP6 LURAP1 PRM3 VSIG4 TMEM45A GPR33 ERC1 GIPC2 GALE KATNB1 WNK2 SDF2L1 PAGR1 TSPAN9 EFHB
NEK2 ROCK1 RIMS2 PRAG1 ZNF687 RALY CRTAM PSPC1 VPS37D NCK1 RCAN3 PTPRR WIZ TMEM243 FGF1 PLEKHG6 HELZ ZNF710 POGK TJP2 SETD2 MNT MS4A1 AMELY SLC35C1
FAR2 CNBP TMEM59L PEPD PLCH2 LAMTOR1 ADRA2C EXOC3L2 POLR3K VPS9D1 ARHGAP5 H1-0 GLB1L2 SPRY3 B3GALNT2 ZDHHC14 ACSBG1 ADAM11 PNPLA3 ZNF775 KCNT1 LY6D LHX1 RHBDL3 SH3GL2
PAN2 CNR1 ANK3 DUSP10 FMOD GPRC5C STK17B CEP76 TFF1 CHML MPZL1 NAV2 ITCH PCDHGA1 CCNT2 FZD7 ST3GAL2 GPR63 PCBP4 PIEZO1 SRCAP ANKLE2 RAI2 ABRAXAS1 SPTB
UBASH3B ADAMTS4 ECE1 CCDC125 PELP1 SMARCD1 RPS6KA1 EMC7 KRT1 POU4F2 ZRANB1 MLPH NYAP2 HAUS5 PTPRM PIWIL4 VGLL2 MID1IP1 JMJD1C ZMIZ1 PIM1 KITLG ATXN7L1 RXYLT1 INPP5E
RPGRIP1 SKI TOLLIP ZFPM2 LRRC20 PLPP6 GRIN2C GSAP RAPGEF4 PLEKHD1 PRKG1 PIK3R3 NFIA RAD9A THOC2 SLC16A11 STRN3 PLA2G2F CD300A RMND5A RRP1B GPR137C CDK5RAP2 ARHGAP26 ODF2
SRGAP2 PAXBP1 USP36 KAT6A RDH11 LIN7A ZBTB44 MRPL53 PRDM16 SENP8 KCNIP1 CDC42EP4 ARHGDIB VMAC SOWAHD BCAR1 CEP72 SHANK3 PMM2 SLC9A3 PCDHAC2 DENND4C KCNK10 NEUROD2 TOMM40L
SLC9A5 INSM2 TMEM266 HIPK2 TREH AVEN TCOF1 PTCHD4 KIRREL3 TMEM145 DNM3 HOPX FBXO43 TIGD5 PRDM14 POP4 JRKL MED12 WASF2 CUL3 ORAI3 CHD7 PLXDC1 CA4 TTLL5
NHERF1 PLIN1 HERPUD2 GRID2 ANKLE1 RAB43 PRR29 HACD1 VPS13B RGL3 CLEC16A NEURL1 ST6GALNAC4 PCP2 BRMS1 BANF1 MAN2A2 RNF19B PRSS57 SIK2 LCAT FOXP4 XRCC1 THEM4 LALBA
NWD1 IFTAP KLF4 SNAPC4 CDC42EP1 LGI4 CPSF7 NT5M GPR132 SELENON SAP130 SFR1 PYCR1 MPP3 RBM20 TESMIN WSCD2 ALPK2 SDC3 ABLIM1 SMOX SYNDIG1 INSM1 ITPRIPL2 TYSND1
RAD21 ARAP1 NUP107 PCED1A LDLRAD3 PTPRZ1 GBP5 RNF185 CFL1 SLC4A4 CDH15 CASR CNTN6 LAPTM4B LRCH4 CYTH3 CD28 RPTOR DGKD SLC41A3 TMEM91 PPP2R2C RPP25L LPO HSD11B1
RICTOR NXPH3 CHN2 PEX13 LIPN PSD2 NFIC DPF3 FGD3 TIMP4 PCSK6 BRPF1 UBL7 SEBOX PCDHGA7 E2F8 KRTAP13-2 FERRY3 TRIL ATP2A3 GNG13 BOC MRPL9 PWWP2A NUMB
LDB1 LOC100507656 BRD9 OTOG FOXP3 ABL1 FAM135B CBLN3 KBTBD2 MTSS1 ARAP2 B3GNT5 DEF8 IMPDH1 INPP4A KHNYN SNAI1 DIDO1 TRIOBP TIPE2 MTCH2 NAT8B RMDN3 CELF4 PDX1
DAP ATN1 PCDHGB1 SLC25A46 SLC12A3 CARD6 EVA1C SERF2 MROH9 RPRD1B ITGB1BP1 SCNM1 PFAS PSD3 TEX261 ANAPC11 SFXN5 PCDHGB2 COMMD3 ROR2 METRN SYTL3 CCND1 HEY2 AFF1
KCTD2 ARHGAP31 RIMS1 STXBP5L NR6A1 DIPK2A PI16 TRAPPC6A GABRA6 HES3 SUSD6 GATAD2A ETV1 PCDHGB6 TAMM41 VGLL3 EXTL2 PPP6R2 IQGAP3 GFM2 LNX2 TNFRSF13B GSTM5 USP28 NTN1
EEF1AKMT1 RUNDC3B MMP24 AIFM3 CASQ2 TMEM109 PLA2G4E RNF43 HOXD13 HHIPL1 CLDND1 TRPC3 DMRTB1 SEPTIN2 TEP1 FAAP100 NLRP10 ZFC3H1 ATF5 LRP8 FKBP5 APOL2 ARHGAP33 RBM8A ZNF202
ZNF521 LGR4 RASAL3 ST8SIA2 PPP1R10 TMEM174 SLC22A4 TESC PFKFB4 SUN1 SNED1 SPACA9 AKT2 PLEKHO2 RGS8 ZBTB46 SCYL2 SLC1A6 UBN2 KCNIP4 ZIC2 CTHRC1 WDR82 NUP188 C1orf21
LMNB2 PDE9A CAMKK2 HAAO DEGS1 PSIP1 DAO POLR1B CALHM2 TATDN2 INPP5B MICALL1 BANP HOMER3 KIAA0513 AP1AR FUNDC2 DAB1 GPR180 FOXK2 ZNF717 EDNRB THRAP3 AGMO CALB2
CDIN1 RELN KIF13A GRM4 NEUROD1 DUSP5 SLC6A17 LPAR2 MRPL17 IGFALS MTUS1 CERK HBEGF NMNAT1 PKP3 MPP7 COL27A1 MRPS25 SP110 ING5 KY KRT27 SLC25A21 ALS2 WDR54
NCKAP5 NOBOX KLHL30 THAP12 ICMT PPDPF TFAP2B FOXN4 HTRA1 SCRN1 TSPAN11 SEC14L2 MAX CNKSR3 OPRD1 SLC25A18 CEP295NL PHF21A INTS12 ZNF641 DGKZ SCARF1 CEP126 SPATA20 GCFC2
RFX4 FAM78B MON1B DNAJC12 MPIG6B PDHX MPZ SLC35E4 VPS33A DNAL4 TRIM54 CBLN1 CYBB C6orf136 SNRK ISX HMGCL APPL2 BRD2 SERPINB9 TXLNB POU2F1 GOLGA7B CXCL14 NR1I2
LYRM1 KIT CD37 SNAI2 IL2RB TMEM260 COA5 ARHGAP20 SACK1A GCM1 LIMD2 HOXD3 RBBP4 TMEM64 PAX2 IGLON5 LPCAT3 SERINC2 LINGO3 NKAIN1 RNASE12 IL16 CD70 SAT1 OSBPL2
LRIG1 GSKIP JUP FOXS1 SLC25A40 PREX1 NFE2 SLC20A2 PCDHGA5 CADPS2 CCPG1 LFNG RAB5IF CCNI CDH22 DIPK1B CPSF4L DLL4 TTLL4 DPY19L3 NFATC4 ACAT1 HSF1 IGF2BP2 HTR1B
CERCAM PHC2 KCNA6 GABPB2 SON ABCG1 CCDC92 PCGF2 TAF1C PLEKHO1 COX4I2 FOXH1 GDF10 TBX10 MEGF11 ZNF777 TMC8 HPS4 SH2B1 MANBA SVIL SVEP1 GDF11 GALNT4 SHPRH
GFY STEEP1 ATL2 SEMA3G COL5A1 POU5F1 SEC61A1 MCC BTG1 PRUNE2 KLRG2 CADM3 METTL6 ADCK2 A2M PPP1R17 CRKL FAM107B GDNF IFNGR2 PAX6 SPHKAP MUC6 RAF1 AUTS2
PCDHGA9 LRRFIP1 GJA5 UNC13D GAL3ST3 SHOX2 FOXA2 TNFSF12 STK35 IWS1 TMEM151B KCNJ12 GPAM SMC1A NRG2 TATDN3 MESP2 UNC5B EDEM3 GPC6 SEPHS2 KCNN3 CTSK CCDC137 CIZ1
PEX10 STAC SNRNP200 KHDC4 PLAG1 SLC1A3 MLLT6 HPCAL1 CREG1 HOXC12 CD200R1L CILK1 HNRNPLL POLR2E CLCN1 TM6SF1 PTAR1 HDAC8 EBF1 CBLB TPST2 PAQR6 RO60 IL21R SLC22A15
MTCL1 PREX2 EN2 CDK5R2 ARHGEF26 CUEDC1 RLF PHACTR4 MIA3 CHERP APH1B GLDC CCDC63 FAM107A ZBTB4 CRTC2 PLA2G7 PITPNM1 CYP4F12 PRRG1 JARID2 TMEM47 PCDHGA2 ZIC1 PTPRC
TLNRD1 AMER3 DCTN5 ACOT2 TLE3 ERRFI1 GRIK2 SAMD14 PDCL PIGS SIKE1 EPHA2 OR51B6 PIK3R6 NUMA1 SLC25A19 PUM2 ITGA6 KLF3 SYDE1 CDC42BPA ARMH4 CGRRF1 HEATR5A EPB41L1
CA7 SLC7A10 SHISA6 KCNK4 C12orf42 POLA1 ZNF473 LXN KANK2 ARHGAP28 PCDHGC3 RHOD PPM1D MYL1 NPAS3 WDR36 ANK1 SPECC1 SERINC4 ASTN2 STK36 DMRTC2 MADD CAPN15 RBMX
TMEM135 WASF3 GATA3 MYORG ANKRD40 MRPL24 CKAP5 ENDOV CORO2B SLC71A2 STAT5B STRIP2 METAP2 GLI1 HIF3A KNDC1 MDGA2 PHTF2 CTBP2 PAPPA2 PLXNB2 GRM2 HOXD12 SLC6A6 MYH14
RNF182 PDP2 SFRP5 HHEX RAB34 NSMCE4A PATL1 MCMDC2 BIRC2 PHF10 MAP2K2 WNT3 ARFRP1 GJD4 TMEM230 SESTD1 MBLAC2 STX1B AMPD1 BMPR1A NTM TMX3 LRCH1 SLCO5A1 KRT35
TMEM150B PITX3 ZBTB39 SOX14 KCNK13 NCF1 H4C16 RYR1 FBXL9P SPATA31G1 AGFG2 FNBP1 RPSA ARK2N NT5C GID8 DNAJC3 PRX ADPRHL1 DESI1 GOPC OR52H1 INPP5J TRIO SOBP
TSPAN15 RAB3D SLC6A1 RUNX1T1 TAFA3 RAPGEFL1 ZNF445 ASIC1 PLPBP BTBD3 ZNF282 CRX TCF4 ABHD3 SPOP RNH1 PTGIR PSEN2 DVL3 GNAO1 FIZ1 GPD1 LIN28A IRAK4 FAM117A
NREP PRR16 MYBPC2 TOM1L1 RORA TTLL3 HCFC1R1 COPB2 SELENOS PXYLP1 OXNAD1 ZNF12 EEPD1 MYO10 MOB4 COL5A3 TEX13A PIK3IP1 CABLES1 PTPN13 HYLS1 KCNJ9 PXN SAPCD2 LRRK1
RIGI ELOVL2 ST7 PLA2G2E EXOC6B NHSL1 POLE4 PRKX INPP5A DRC5 IER3 SPATA46 PLA2G5 TNNI2 EPN3 YKT6 SAMD7 AGBL5 ZDHHC1 XYLB CIRSR TUSC1 C3orf18 PNN LUZP2
ZFP91 SRRT DPYSL4 GAPT SMC3 TCF20 BLK RSPO1 TEX2 ISY1-RAB43 DPPA2 ABCD3 TMEM201 RASEF C14orf93 CBLL1 SYVN1 NAALADL2 RBMS1 ST6GALNAC6 NFIX PRCC TOB2 SCN2B PRKD2
KRT39 ZMAT3 RGMA GZMH PIGH SPATA3 ADGRF2P GOLGA1 DIRAS2 IPO5 SRSF7 WDHD1 BRF1 HMX2 AP2A1 TBC1D8 RTEL1 PPP1R16B ZFP36L1 APOH ZKSCAN2 CELSR1 GOLPH3 PAN3 RHOU
TTN G6PD EFR3A INTS11 PHF3 TMEM86A CIC THSD7A ZBTB45 UNC5C SCFD1 PHLDB1 PIGK ZNF608 IL36B MGAT2 ARHGEF37 OAS3 GPR22 ZNF467 ZDHHC18 CRHR1 PRPF38B NCAPD3 VSIG8
DYRK1A BNIP5 RPRD2 KDM5C CDKN1B SNRNP40 PTGIS TCHP ADCY4 ATXN7 NBR1 CLDN18 MRGPRF MMP27 RAB20 ATF7IP FOXD3 SYNE2 FAM3B USF3 CLN6 ROBO4 TUSC2 MNAT1 MARCHF4
PHPT1 DLST RRH JAGN1 FOXO3 RAMP2 NPR1 ANKS1A SUMO2 ITGA5 MUC20 DPP10 BRD10 B9D2 CHD2 HUNK IFFO1 PCDHGA3 CD40 METTL5 FZD1 TUBB3 KCTD18 HACL2 YIPF3
PLXDC2 TUT7 TST SLC35D1 FOXK1 QRSL1 LATS2 TAB1 CLDN5 SPTY2D1 ESAM MATCAP1 CNPPD1 DCUN1D5 PCDHGA4 ST8SIA5 MRPL49 TBKBP1 INPP1 ZFAND4 PPFIA1 PARP1 PRRT4 PCDHGB7 MIDEAS
MSN NUFIP2 NEK1 DRG2 PCDHGB4 HOXC5 KLHL31 ITGA3 HK3 CACFD1 HOXB9 TRAT1 CTDSP1 DGKG ULK1 ETV4 TUBGCP4 ZNF865 RCOR2 TCAP ZCCHC8 CCL3L3 CSDC2 FREM1 LHX5
IL4R ID2 VASN HCN1 SPNS3 IDE GRM1 WIPI1 PIP5K1C SPATA2 FBRSL1 CYB5R4 PC ALOX5AP C21orf91 TOR3A IFT140 EPPIN-WFDC6 RPS6KB2 TIAM1 GPATCH2 EMC10 SMC6 SIL1 TMEM154
SEMA7A MARCHF3 CXorf66 CRYGB FBXL8 RTTN RSPH6A WWC2 BFAR KRT15 ANO6 VIM NUP153 GNA13 A4GNT PCDHB8 TLCD3B PAX3 MLLT1 OR4D6 IFNK GDF7 DENND4B TREML1 TOR1B
MYBPC1 GRIA4 DGCR2 UBXN2B NCOA1 CERS1 CRIPT MIER1 SHISA2 KRTCAP3 BACE2 RANBP10 GFOD1 EDN1 KHSRP PHKG1 CRLS1 REN TSPAN4 POLR2G C18orf32 TKFC P2RX4 SRRM4 DNALI1
PALS2 NUDT21 UGGT2 DOCK9 CNTFR CDK16 TRIM29 TPCN1 ADCY1 ZNF346 OR10A2 ZIC4 PASK MERTK ZNF32 LAMTOR3 GSE1 INCENP CHCHD5 RNF224 XAB2 CACNG7 FDXR KRTAP15-1 CNGA1
FAM234A HBP1 HIPK1 PKHD1L1 DHRS7B PCNX4 TKTL2 ABHD16A E2F5 SPATC1 MSI1 XKR7 CIMIP6 RBM22 CEP20 ARHGAP21 CAMK2B UEVLD CHGB GBF1 DDX6 NPEPL1 NECTIN1 GLMN GRID2IP
DMRT2 MYOD1 RDM1 LRRC32 ORAI2 ARRB1 DNMT1 MRPL16 KIAA0232 GTF2H2 INAVA PHF5A FSHR TMEM108 PRDX6 ANKDD1B MEF2D DARS1 PCDHGB5 KMT2A ABHD13 FNIP2 PIP5K1A NMNAT2 MFAP3L
TBX4 ADAMTS7 SOS1 SRL TAX1BP3 KLF5 ARHGEF19 CA5A AQP4 MBD4 MTMR4 PLCB3 GPR37L1 CNOT4 WHRN OR51E1 BMAL1 HCN4 YPEL2 WNT7A PXK SPMIP5 CCR8 SCMH1 RAB5C
HIPK3 ZNF385A RIMS3 CRTC1 GLIPR1L2 DPYD ZFP90 SAMD8 TMEM120A LGR6 MRC2 ZNF787 MAZ ST8SIA6 FXN NFE2L3 OR2T1 PPT2 RAB11FIP5 SDR16C5 GAL3ST2 EML1 RPH3A ECM2 DUS3L
REC8 USP6NL TAF12 ACTR6 CEP85 PPP4R4 TMEM94 TRIM16 STYK1 ZFAND5 MSANTD1 UBTD2 PLCB4 CATSPER1 MCM6 STEAP2 FRMD4A JSRP1 MLEC SLCO4A1 ANKRD42 MFSD12 TRIB1 C1orf162 FLCN
DIXDC1 KCNG4 PTPRA PORCN NEB C6orf141 INCA1 GMPPA LYAR OSR1 USPL1 ARL11 TMEM68 DDIT3 YBX2 IL17RE FBXO36 TYRP1 HERC3 HTR5A TDP1 ATXN1 NFIB QRFP HAUS7
EML5 TUFT1 CASP16P PHACTR2 ELL3 TMEM225 SCO1 TRAF3IP3 ENPP1 PIGC PSPN RS1 SCNN1B CASZ1 MAP7D3 PYCR3 CKAP2L KCTD12 C9orf85 CABYR PPP4R3B UNC50 E2F7 ZBTB37 MEX3A
KIRREL2 FCSK

Low expression (176):
DYNLL1, TOR1AIP1, KRCC1, FADS3, TSEN34, XPNPEP2, KCTD4, UBE2N, MINDY4, TRERF1, S100PBP, P2RY12, LRRC55, APC, MAK, CUL4B, NAT1, ZNF106, SFT2D2, GPRASP3, PLA2G1B, NEURL1B, DRD5, PLPP5, THBS3,
GC, RGS17, CLDN2, PMEPA1, RPL8, GALNTL6, ARF5, PDGFD, AKAP13, RABGAP1L, TFPI2, SRD5A1, CHRNA7, APCS, GABRR1, RPL5, FLJ22184, RPS27L, PCYOX1, MFSD6L, FMO5, RALBP1, SLC22A17, LRP3, GLRA3,
BNIP3L, SAP18, ZNF483, TUBB2A, SCOC, STXBP6, APLP1, SPACA3, HOXA2, SNTG1, SNCA, GCNT2, NOL3, TNFAIP6, IQCH, SMURF1, PLEKHM1, EEIG1, TCEAL9, EMP1, FIG4, PTPRN, NECAB2, WDR6, FTSJ3,
TMEM179, HDAC3, FXYD6, CNTN5, RABIF, SLC22A13, ARHGDIA, NANS, MAPK11, IPO4, TSHZ2, SPACA4, CASTOR2, DDHD1, CD300C, TANGO2, ACTB, FZD6, RALYL, MEST, DRC2, PHLPP2, YARS2, GABRG3, RPS21,
EIPR1, CPB2, HYCC1, CD200, BHMT2, PPID, PPIA, RNF10, CCR2, DMTN, GIMAP8, ALDH3B1, ADSS2, ADRB1, RBL1, PTP4A3, GFRA1, TRO, PAOX, ASB7, CBLN4, ANKRD46, ENAH, MSL3, PI4KA,
SWI5, IDS, RAP1GDS1, MATCAP2, GOT1L1, PLD3, HACE1, VCL, CD69, CDKN2C, TCEA2, ACAA2, USP11, SNAPC1, MTNAP1, ATP6V1H, CCDC32, MMACHC, C11orf97, ATP6V0C, LRRC7, RPF2, DNAJC13, RESP18, SLC1A1,
PTF1A, CDC25B, RPL6, NXF1, ANGEL2, MAGT1, FBF1, FAM171B, ZDBF2, TSPAN3, RPL27A, HNMT, CORO2A, DPYS, ASPM, GPR176, DRC3, PSMB5, ZCCHC12, HEATR6, PDLIM7, PHF12, NOC3L, WDR47, PTP4A2,
NMT1
